Taf2 (TATA-box binding protein associated factor 2)
Mus musculus, TransmiR v3, ChIP-seq

Level 1: binding at a predicted promoter (102):
mmu-mir-1946b mmu-mir-5104b mmu-mir-12193 mmu-mir-1247 mmu-mir-6995 mmu-mir-695 mmu-mir-19a mmu-mir-3088 mmu-mir-3086 mmu-mir-701 mmu-mir-497b mmu-mir-12192 mmu-mir-12185 mmu-mir-1932 mmu-mir-762 mmu-mir-12181 mmu-mir-12202 mmu-mir-6236 mmu-mir-7658 mmu-mir-18a mmu-mir-8091 mmu-mir-1901 mmu-mir-7088 mmu-mir-6929 mmu-mir-692-2
mmu-mir-1970b mmu-mir-12194 mmu-mir-20a mmu-mir-12200 mmu-mir-1231 mmu-mir-7229 mmu-mir-9718 mmu-mir-12201 mmu-mir-8110 mmu-mir-9b-3 mmu-mir-5615-1 mmu-mir-3057 mmu-mir-7235 mmu-mir-8109 mmu-mir-6402 mmu-mir-3083b mmu-mir-301a mmu-mir-707 mmu-mir-212 mmu-mir-12188 mmu-mir-5126 mmu-mir-132 mmu-mir-8105 mmu-mir-1970c mmu-mir-3083
mmu-mir-12191 mmu-mir-9-3 mmu-mir-8120 mmu-mir-203b mmu-mir-146b mmu-mir-1945 mmu-mir-19b-1 mmu-mir-12197 mmu-mir-5627 mmu-mir-5119 mmu-mir-486a mmu-mir-5129 mmu-mir-3471-1 mmu-mir-7085 mmu-mir-7089 mmu-mir-9768 mmu-mir-6917 mmu-mir-1199 mmu-mir-804 mmu-mir-342 mmu-mir-7023 mmu-mir-138-2 mmu-mir-7047 mmu-mir-1191b mmu-mir-135b
mmu-mir-5136 mmu-mir-8114 mmu-mir-6899 mmu-mir-17 mmu-mir-9-2 mmu-mir-21a mmu-mir-1956 mmu-mir-101c mmu-mir-12203 mmu-mir-219a-1 mmu-mir-6369 mmu-mir-12205 mmu-mir-1271 mmu-mir-5620 mmu-mir-12206 mmu-mir-12186 mmu-mir-718 mmu-mir-7012 mmu-mir-5135 mmu-mir-3473c mmu-mir-6347 mmu-mir-187 mmu-mir-12180 mmu-mir-763 mmu-mir-92a-1
mmu-mir-126a mmu-mir-107

Level 2: binding at a promoter supported by high-throughput data (477):
mmu-mir-7243, mmu-mir-98, mmu-mir-6916, mmu-mir-7116, mmu-mir-181c, mmu-mir-151, mmu-mir-7654, mmu-mir-1936, mmu-mir-3076, mmu-mir-8118, mmu-mir-7655, mmu-mir-5128, mmu-mir-7079, mmu-mir-7067, mmu-mir-7673, mmu-mir-2861, mmu-mir-320, mmu-mir-219a-2, mmu-mir-350, mmu-mir-664, mmu-mir-8090, mmu-mir-705, mmu-mir-19b-2, mmu-mir-30a, mmu-mir-719,
mmu-mir-324, mmu-mir-450a-2, mmu-mir-6345, mmu-mir-6908, mmu-mir-5622, mmu-mir-8104, mmu-mir-872, mmu-mir-503, mmu-mir-6912, mmu-mir-546, mmu-mir-6946, mmu-mir-693, mmu-mir-7225, mmu-mir-1902, mmu-mir-706, mmu-mir-1947, mmu-mir-7647, mmu-mir-3971, mmu-mir-6984, mmu-mir-7071, mmu-mir-6979, mmu-mir-7212, mmu-mir-26b, mmu-mir-6990, mmu-mir-219b,
mmu-mir-6941, mmu-mir-6940, mmu-mir-193a, mmu-mir-5132, mmu-mir-6921, mmu-mir-1929, mmu-mir-7224, mmu-mir-7019, mmu-mir-6911, mmu-mir-450b, mmu-mir-702, mmu-mir-6539, mmu-mir-6989, mmu-mir-15a, mmu-mir-5101, mmu-mir-6937, mmu-mir-1938, mmu-mir-6934, mmu-mir-7082, mmu-mir-5624, mmu-mir-7578, mmu-mir-128-1, mmu-mir-338, mmu-mir-7657, mmu-mir-6914,
mmu-mir-155, mmu-mir-1306, mmu-mir-219c, mmu-mir-3473g, mmu-mir-7003, mmu-mir-1291, mmu-mir-33, mmu-mir-687, mmu-mir-3101, mmu-mir-6897, mmu-mir-6993, mmu-mir-6403, mmu-mir-8094, mmu-mir-1191a, mmu-mir-7016, mmu-mir-6901, mmu-mir-3104, mmu-mir-1843b, mmu-mir-101a, mmu-mir-6952, mmu-mir-7075, mmu-mir-6970, mmu-mir-149, mmu-mir-6902, mmu-mir-7049,
mmu-mir-3068, mmu-mir-5121, mmu-mir-7236, mmu-mir-5100, mmu-mir-148b, mmu-mir-3113, mmu-mir-1957a, mmu-mir-7652, mmu-mir-27a, mmu-mir-8108, mmu-mir-7651, mmu-mir-3099, mmu-mir-3618, mmu-mir-1949, mmu-mir-7660, mmu-mir-7036a, mmu-mir-2137, mmu-mir-8097, mmu-mir-7687, mmu-mir-7052, mmu-mir-425, mmu-mir-709, mmu-mir-5619, mmu-mir-7650, mmu-mir-23b,
mmu-mir-5133, mmu-mir-6933, mmu-mir-1967, mmu-mir-7070, mmu-mir-6963, mmu-mir-7053, mmu-mir-103-2, mmu-mir-6988, mmu-mir-7664, mmu-mir-7022, mmu-mir-1951, mmu-mir-672, mmu-mir-331, mmu-mir-7682, mmu-mir-3092, mmu-mir-6905, mmu-mir-3062, mmu-mir-7060, mmu-mir-6939, mmu-mir-363, mmu-mir-3094, mmu-mir-7013, mmu-let-7b, mmu-mir-25, mmu-mir-6241,
mmu-mir-6986, mmu-mir-3082, mmu-mir-5113, mmu-mir-6987, mmu-mir-1981, mmu-mir-1966, mmu-mir-203, mmu-mir-3069, mmu-mir-5710, mmu-mir-7021, mmu-mir-26a-2, mmu-mir-6997, mmu-mir-7069, mmu-mir-207, mmu-mir-351, mmu-mir-7119, mmu-mir-7026, mmu-mir-7057, mmu-mir-3473f, mmu-mir-7078, mmu-mir-6953, mmu-mir-3060, mmu-mir-24-2, mmu-mir-8107, mmu-mir-340,
mmu-mir-7117, mmu-mir-7238, mmu-mir-694, mmu-mir-3081, mmu-mir-343, mmu-mir-6907, mmu-mir-6999, mmu-mir-761, mmu-mir-3084-2, mmu-let-7f-2, mmu-mir-7042, mmu-mir-6966, mmu-mir-5098, mmu-mir-3091, mmu-mir-16-1, mmu-mir-3066, mmu-mir-5122, mmu-mir-6919, mmu-mir-721, mmu-mir-106a, mmu-mir-6391, mmu-mir-130b, mmu-mir-3087, mmu-mir-6920, mmu-mir-130a,
mmu-mir-6964, mmu-mir-3102, mmu-mir-686, mmu-mir-1942, mmu-mir-7038, mmu-mir-7675, mmu-mir-5106, mmu-mir-92a-2, mmu-mir-7090, mmu-mir-5125, mmu-mir-1958, mmu-let-7e, mmu-mir-29c, mmu-mir-7030, mmu-mir-1249, mmu-mir-7672, mmu-mir-532, mmu-mir-6954, mmu-mir-6996, mmu-mir-7037, mmu-mir-7054, mmu-mir-6400, mmu-mir-7231, mmu-mir-22, mmu-mir-7006,
mmu-mir-450a-1, mmu-mir-6938, mmu-mir-7663, mmu-let-7c-2, mmu-mir-1955, mmu-mir-5046, mmu-mir-6967-1, mmu-mir-6353, mmu-mir-697, mmu-mir-7087, mmu-mir-7017, mmu-mir-6374, mmu-mir-6392, mmu-mir-15b, mmu-mir-7237, mmu-mir-218-2, mmu-mir-574, mmu-mir-7024, mmu-mir-6898, mmu-mir-7033, mmu-mir-6913, mmu-mir-5709, mmu-mir-6971, mmu-mir-153, mmu-mir-6976,
mmu-mir-6541, mmu-mir-8102, mmu-mir-7659, mmu-mir-1898, mmu-mir-30c-1, mmu-mir-30e, mmu-mir-7045, mmu-mir-6922, mmu-mir-7667, mmu-mir-7041, mmu-mir-744, mmu-mir-1950, mmu-mir-5123, mmu-mir-3473a, mmu-mir-8106, mmu-mir-6994, mmu-mir-6942, mmu-mir-6516, mmu-mir-5621, mmu-mir-7118, mmu-mir-501, mmu-mir-31, mmu-mir-7029, mmu-mir-3095, mmu-mir-3103,
mmu-mir-423, mmu-mir-6943, mmu-mir-7648, mmu-mir-1893, mmu-mir-362, mmu-mir-7674, mmu-mir-6977, mmu-mir-3067, mmu-mir-6769b, mmu-mir-7227, mmu-mir-6904, mmu-mir-7008, mmu-mir-99b, mmu-mir-6930, mmu-mir-7669, mmu-mir-1190, mmu-mir-6951, mmu-mir-106b, mmu-mir-28a, mmu-mir-7662, mmu-mir-7077, mmu-mir-1192, mmu-mir-3112, mmu-mir-101b, mmu-mir-7018,
mmu-mir-1968, mmu-mir-6944, mmu-mir-6958, mmu-mir-1894, mmu-mir-16-2, mmu-let-7g, mmu-mir-7653, mmu-mir-3569, mmu-mir-6950, mmu-mir-8112, mmu-mir-346, mmu-mir-30d, mmu-mir-6932, mmu-mir-7a-1, mmu-mir-6992, mmu-mir-7002, mmu-mir-1927, mmu-mir-3075, mmu-mir-542, mmu-mir-3547, mmu-mir-339, mmu-mir-322, mmu-mir-7092, mmu-mir-5617, mmu-mir-301b,
mmu-mir-5116, mmu-mir-6909, mmu-mir-7068, mmu-mir-3535, mmu-mir-6927, mmu-mir-3063, mmu-mir-8100, mmu-mir-500, mmu-mir-7028, mmu-mir-491, mmu-mir-1933, mmu-mir-5131, mmu-let-7f-1, mmu-mir-8098, mmu-mir-7055, mmu-mir-335, mmu-mir-7666, mmu-mir-6935, mmu-mir-27b, mmu-mir-8093, mmu-mir-1960, mmu-mir-879, mmu-mir-7004, mmu-mir-6947, mmu-mir-181d,
mmu-mir-1948, mmu-mir-692-1, mmu-mir-7064, mmu-mir-20b, mmu-mir-6965, mmu-mir-598, mmu-mir-7081, mmu-mir-8101, mmu-mir-103-1, mmu-mir-32, mmu-mir-3098, mmu-mir-7005, mmu-mir-1892, mmu-mir-188, mmu-mir-6896, mmu-mir-7074, mmu-mir-3064, mmu-mir-7031, mmu-mir-1b, mmu-let-7a-1, mmu-mir-7073, mmu-mir-5623, mmu-mir-6910, mmu-mir-5134, mmu-mir-23a,
mmu-mir-6945, mmu-mir-1962, mmu-mir-1930, mmu-mir-1982, mmu-mir-877, mmu-mir-3109, mmu-mir-140, mmu-mir-148a, mmu-mir-7039, mmu-mir-6399, mmu-mir-677, mmu-mir-7083, mmu-mir-185, mmu-mir-7665, mmu-mir-6948, mmu-mir-3473e, mmu-mir-125a, mmu-mir-93, mmu-mir-96, mmu-mir-191, mmu-mir-7661, mmu-mir-704, mmu-mir-7061, mmu-mir-5618, mmu-mir-6538,
mmu-mir-3960, mmu-mir-6955, mmu-mir-7044, mmu-mir-6900, mmu-mir-3473d, mmu-mir-1843a, mmu-mir-7015, mmu-mir-505, mmu-mir-760, mmu-mir-7670, mmu-mir-6975, mmu-mir-652, mmu-mir-688, mmu-mir-1839, mmu-mir-7226, mmu-mir-7020, mmu-mir-3077, mmu-mir-345, mmu-mir-7065, mmu-mir-3108, mmu-mir-6967-2, mmu-mir-1934, mmu-let-7d, mmu-mir-7027, mmu-let-7i,
mmu-mir-7034, mmu-mir-6931, mmu-mir-183, mmu-mir-6926, mmu-mir-6925, mmu-mir-7115, mmu-mir-7036b, mmu-mir-6928, mmu-mir-6371, mmu-mir-7032, mmu-mir-5130, mmu-mir-186, mmu-mir-3061, mmu-mir-7219, mmu-mir-24-1, mmu-mir-6968, mmu-mir-1943, mmu-mir-218-1, mmu-mir-7063, mmu-mir-1668, mmu-mir-182, mmu-mir-7677, mmu-mir-3097, mmu-mir-6335, mmu-mir-6407,
mmu-mir-6962, mmu-mir-3474, mmu-mir-5616, mmu-mir-6418, mmu-mir-7080, mmu-mir-1931, mmu-mir-7000, mmu-mir-7084, mmu-mir-6973b, mmu-mir-18b, mmu-mir-6387, mmu-mir-6918, mmu-mir-30c-2, mmu-mir-3572, mmu-mir-29b-2, mmu-mir-6915, mmu-mir-8092, mmu-mir-700, mmu-mir-6936, mmu-mir-6956, mmu-mir-1907, mmu-mir-326, mmu-mir-6998, mmu-mir-486b, mmu-mir-6959,
mmu-mir-3058, mmu-mir-6991
